microRNA set: GUCUACA
Species: Homo sapiens
Database: miEAA, miRBase Seed family mature

microRNAs (1):
hsa-miR-3618
